Curated Gene Ontology annotations of one organism
Evidence codes: IDA direct assay

periplasmic space (cellular component, GO:0042597)
- P86052 (Cytochrome c4): located in, IDA PMID:17931594

carotenoid metabolic process (biological process, GO:0016116)
- crtC (Acyclic carotenoid 1,2-hydratase): involved in, IDA PMID:12788703

electron transport chain (biological process, GO:0022900)
- P86052: involved in, IDA PMID:17931594

heme transport (biological process, GO:0015886)
- P86052: involved in, IDA PMID:18085548

spheroidene biosynthetic process (biological process, GO:1901180)
- crtC: involved in, IDA PMID:21590288

electron transfer activity (molecular function, GO:0009055)
- P86052: enables, IDA PMID:17931594

heme binding (molecular function, GO:0020037)
- P86052: enables, IDA PMID:18085548

hydro-lyase activity (molecular function, GO:0016836)
- crtC: enables, IDA PMID:21590288

iron ion binding (molecular function, GO:0005506)
- P86052: enables, IDA PMID:18085548

Organism: Thiocapsa roseopersicina
